Disease: hypomyelinating leukodystrophy 22
Species: Rattus norvegicus
Database: Alliance of Genome Resources disease annotations
Description: A hypomyelinating leukodystrophy characterized by global developmental delay with mildly impaired intellectual development, motor impairment with limited or no ability to walk, and dysarthria that has material basis in heterozygous mutation in the CLDN11 gene on chromosome 3q26.
Identifier: DOID:0070402
Synonyms: HLD22
Parent terms: is a autosomal dominant disease; is a hypomyelinating leukodystrophy
Evidence codes: IEA electronic annotation

Associated genes (1):
- Cldn11 (claudin 11): implicated via orthology, IEA based on CLDN11 (Hsa)
